Factor: TFDP2 (transcription factor Dp-2)
Species: Homo sapiens
Database: ChIP-Atlas target genes
Method: ChIP-seq peaks within 1 kb of the transcription start site, averaged over public experiments; at most 1,000 genes are listed

Genes ranked by mean peak score (1000):
PBK, FANCD2, KIF15, KIAA1143, LOC112694756, BLM, SPC25, NPAS4, BIRC5, IQGAP3, MTFR2, TK1, FMNL3, RAD54L, NDC80, METTL4, RMI2, DIAPH3, PLK1, TRMT2A, RANBP1, BUB1B, FANCL, RRM1, RANBP3,
GINS3, ZFPL1, CDCA5, SLF1, KIAA0825, GTSE1, GINS1, CEP152, CCDC150, CENPW, VPS29, RAD9B, RFC1, DGCR8, SPOP, NUF2, SPC24, FAM110A, SMPD4, MZT2B, RFC4, RBSN, DSN1, E2F3, MYBL2,
POLD3, ATAD5, REXO5, ERI2, CDKN2D, BRCA1, GINS2, RFC3, MAMSTR, CEP295, MKI67, CENPS-CORT, CENPS, PTRHD1, CENPO, KIF18B, RPS13, E2F1, EXO1, ZWINT, SLX1B, SLX1A, BOLA2B, BOLA2, PIAS1,
PPWD1, CENPK, MRPL27, EME1, SGO1, CEP55, NOLC1, SKA1, XKR7, CHEK1, AURKB, NCAPG, SRSF1, CDT1, METTL2A, CEP131, MZT2A, CDC25A, SNRPB, HASPIN, COX8A, HMGB1, TINF2, RBL1, ARHGEF39,
MAD2L1, BOLA2-SMG1P6, PCNA, TTI1, RPRD1B, TRAIP, MND1, PIM1, TICRR, RHNO1, FOXM1, CASP8AP2, MXD3, SLBP, UBE2T, CKAP5, TTC33, SHCBP1, DCLRE1C, VRK1, NUDT1, MRM2, ANAPC11, ALYREF, NOP58,
KIF2C, KIFC1, GORASP2, CKAP2L, RAD18, XRCC2, EZH1, AATF, MCM3, MELK, DSCC1, CDC23, FOXN2, FAAP24, CEP89, NUDT15, HMGB2, CDC25C, TUBA1B, CCNA2, KNTC1, FBXL20, ATAD2, SNX5, MGME1,
STRADA, CC2D1A, BRME1, HDAC2, H4C15, H4C14, BUB1, IKZF3, SGO2, KIF23, NUDT2, KIF24, AHCTF1, MCM10, KIF20A, BRD8, MSH5, ZNF688, PRKDC, MCM4, RFC5, SKA3, MRPL57, ACAD9, ZBED11,
HAUS4, KRR1, TPM3, SLC7A6OS, PRMT7, C2orf69, PARPBP, NUP37, NCAPH, TOPBP1, TF, RIF1, GMNN, CENPA, TCP1, MRPL18, LIN9, TIPIN, ITGB3BP, EFCAB7, H2BC17, TCF19, CCHCR1, RTKN2, KATNA1,
FAM76B, CEP57, IQSEC3, AIP, SRSF2, MFSD11, TPRA1, MCM2, METTL2B, SMC6, GEN1, CDC6, ZNF473, VRK3, TRIP13, BRD9, RAD51, PHF20, PRCP, DDIAS, MAP3K7, TBC1D31, MDC1, UBAP2, CSTF3,
PSMC3IP, TRMT6, MCM8, TM9SF1, ESCO2, MPC1, PALB2, DCTN5, CHCHD2, ALG8, L3MBTL2, CLSPN, RAB8A, ZAR1L, BRCA2, CTCF, RRM2, TRA2B, UCHL5, RO60, DHDDS, NEIL3, PCNT, C21orf58, PMVK,
MFAP1, MYBL1, DCLRE1B, AP4B1, PCLAF, MZT1, BORA, HMGN2, LEMD3, NCAPH2, LMF2, DMTF1, PDS5A, POLQ, CEP128, PSMD7, CENPN, HJURP, H2AZ2, TRIM37, PARP2, TEX14, RAD51C, CCDC34, SNIP1,
FIGNL1, WEE1, NFATC2IP, CNPY3, HLTF, CNTRL, C5, C10orf88, ZNFX1, SMC3, CHAMP1, VAPB, WDR36, METTL15, KIF18A, RARS2, ORC3, MCM5, CDK1, RCCD1, ASF1B, TTF2, ASPM, NEK2, MYO9B,
HAUS8, ZNF687, ZGRF1, LARP7, AK2, RFC2, WDHD1, SOCS4, PLK4, NUP107, MMUT, CENPQ, ASH2L, TPX2, SNRPC, ZNF530, TMEM116, FDXR, ERP29, FANCA, EIF2S2, ADAT1, ZNF214, NLRP14, CDC20,
NUP62, IL4I1, ATF5, H2AX, NET1, H3C15, H3C14, METTL18, FIRRM, HMGA1, PRC1, KNL1, AHCY, FBXO48, APLF, RNASEH2A, STIL, ZNF644, TEDC2, ING2, RAD51AP1, CDK5RAP3, FERRY3, TROAP, ESPL1,
CIT, MIS18BP1, RAD21, RPS20, RDM1, LTN1, PXMP2, POLE, IPO11, FANCI, HNRNPAB, H2BC13, H2AC13, VPS26B, NCAPD3, MATCAP2, ANLN, NOL8, CENPP, SPAG5, PSMC3, ING5, DZIP3, CIP2A, SUMO1,
EDC3, YEATS4, HROB, SAC3D1, H3C2, CDIP1, SYNGR4, MSH2, POLE2, UTS2R, USP37, CNOT9, LRRC45, CENPX, PHF1, ZFYVE27, POC1A, TOP1, HINT3, AGFG2, TMEM258, FEN1, PRIM2, HIRIP3, AKAP11,
YME1L1, KIF22, TAF11, ANKS1A, MIS18A, CENPF, TAOK2, SGTA, INCENP, ANKRD36C, MAGOHB, ZNF724, UBE2C, THAP10, LRRC49, ABCB6, NEMP1, VPS35, RECQL4, LRRC14, XRCC5, H4C3, INTS7, DTL, COMMD4,
TMPO, HMBS, GCHFR, HELLS, SMC4, SHC1, IFT80, DNAJC9, CKS1B, TBC1D15, TIMELESS, PAXBP1, SCAPER, RFX1, PPM1D, HCN3, CCM2, FAM222A, SF3A2, PLEKHJ1, EXOSC9, COA3, CNTD1, POLE4, FBXO5,
ZFYVE21, XRCC3, CKLF-CMTM1, CKLF, FUS, ARID3B, CCDC83, BAHCC1, CDKN3, CDCA7, YWHAQ, RACGAP1, RNPS1, LRP2BP, ANKRD37, UBE2Q1, CDK5RAP1, FKBP5, CENPH, SLC3A2, CEP135, ZSWIM9, LIG1, CENPI, NEURL2,
CTSA, KIF2A, CNTLN, CCDC126, TTC21B, NOC3L, SHQ1, MSH6, TUBGCP3, KDM3A, GGH, PEX19, KHK, UHRF1, KIF14, CDIN1, STARD6, C18orf54, EIF3B, RBM28, TOMM5, POLD1, RECQL, GOLT1B, PODXL2,
E2F8, RTTN, LSM5, PPIH, NAP1L4, CIAO2A, PRIM1, DEPDC1, UNG, HDAC4, PUM2, STK25, NID1, DARS2, CENPL, RPS29, RPL31, LRR1, SETD5, TYMSOS, TYMS, POP7, AUNIP, GPSM2, CDC16,
MMS22L, TSLIG3C, CDCA4, TTK, NUP155, DEPDC1B, CFDP1, FLAD1, CYCS, ZNF219, DUT, H4C12, GID8, DIDO1, C5orf24, EXOSC6, CHAF1A, OARD1, NFYA, FANCE, AARS2, TOP2A, ZNF451, NPM1, ADAM15,
NFATC3, DBF4B, FAM161A, CDC25B, TSLIG1, RBBP4, PAGR1, CCNG2, TRMT61B, LNPK, GCFC2, FAM111B, NAGK, MCM7, AP4M1, RAD54B, LSM14B, RNF130, CREBZF, SUZ12, PPIL3, NIF3L1, SASS6, CDK4, H2AZ1,
ZFR, LOC389831, KIAA1586, DEK, BRIP1, DDB2, CDKAL1, PGRMC2, FBXO43, PNPO, POGLUT3, SFR1, PSMA1, CNPPD1, COX18, PNPLA8, UMAD1, TIAL1, SNRNP25, POLR3K, RGS3, GDI2, KIF11, DCK, CD2BP2,
MYC, RPS16, RNASEH1, STAT1, GINS4, NDUFS1, EEF1B2, COQ2, CSTF1, AURKA, LAGE3, PPP2R3B, ANP32E, RNF168, NTSR2, G6PC3, HNRNPDL, ENOPH1, SRSF10, GLS2, MRPL17, LMCD1, LRRC57, HAUS2, ANKRD36,
CDCA8, AIRIM, LIN52, ALDH6A1, ALG10, HNRNPF, USP14, NUP133, CHERP, EMSY, DNA2, TRIM33, ZRANB3, UBR7, R3HDM1, GON7, IPO9, MTHFD1, PDZD11, KIF4A, RAD52, CCDC171, DLGAP5, RMDN3, ATAD3B,
H4C4, MCOLN1, DIP2A, HAUS5, UBE3D, RMND1, DCPH1, AGBL3, MTRNR2L2, ZCCHC3, PPIG, ING4, RPL27, DHRS4L2, DHRS4, STK4, VTA1, NMBR, TASOR, CCDC107, ERGIC3, DYNC2I2, STAG1, SPRYD4, UBR4,
TXNDC16, GPR137C, RRP1B, HSF2BP, PROSER1, NHLRC3, TGOLN2, SIRT1, MIS12, DERL2, FANCG, MOSPD2, FANCB, PTPRS, MTRNR2L8, NUMA1, NCAPD2, MRPL51, LRTOMT, CEP192, EIF4EBP2, C5orf34, SERBP1, RFWD3, SUCLG1,
SOWAHC, SEPTIN10, SIVA1, ADSS2, TIGD1, GMCL1, EIF4E2, SMIM13, LRRCC1, U2SURP, INTS12, GSTCD, ZNF367, USPL1, RCBTB2, IPO7, TFDP1, ZBTB4, POLR2A, HNRNPUL1, HSCB, H1-2, CHEK2, UNK, STAU1,
PC, PSMF1, RSRC1, TMEM129, TACC3, KLF11, CALU, WDR53, FBXO45, FANCM, GLO1, ZCCHC7, TPRKB, PRADC1, CCT7, EIF3F, CENPM, IFI27L1, DDX24, ZNF417, VCPKMT, ZNF341, PIMREG, LOC100421372, HSPA14,
DDX11, CDNF, SEC14L1, HTR5A, RALGAPA2, YTHDF1, SLC7A5, CCDC28A, BUB3, MRPL3, DDX39B, LSM4, H4C11, APMAP, CCDC77, MRPL37, CYB5R5, DHX40, SARNP, ORMDL2, MOB4, ABCA3, UTP11, FIGN, ERLIN1,
FAAH, AEN, GAS2L3, BCL7C, SIK2, C19orf48P, CABLES2, RIOK2, MICU1, TMEM126B, DLG2, OIP5, NUSAP1, AGGF1, XKR9, LACTB2, RUMY3, PIK3R3, IPO4, PCGF6, SNRPD2, QPCTL, WDR62, THAP8, SKA2,
PRR11, PIP4P1, IL17RB, E2F6, CHDH, CEP43, RAMAC, USP4, POLN, HAUS3, POLE3, C9orf43, IWS1, CCDC88A, TIMM23, SMC1B, RIBC2, ARFGAP3, POLR2J3, NUP93, MALT1, TCOF1, NSD2, PPID, EZH2,
LENG1, MCM6, SLC25A36, TMED1, G2E3, PDF, NUP42, FRG1, NME6, XRN2, PRRC2A, DCAKD, ZNF184, MRPS16, IMMT, GTPBP3, GEMIN4, UQCC2, ZCWPW1, MEPCE, RAB5C, OXA1L, MTG1, HAUS6, NOP14,
GRK4, AGPS, SRGAP2B, RUMY4, ISCU, NDE1, RMI1, HNRNPK, ARPP19, C2CD4A, RNASEH2C, EFCAB13, TEDC1, DYNLT2, ERMARD, DDX1, RBM15, ANAPC15, RTN4, CHCHD3, HBQ1, EXOSC8, ICA1L, HSF2, CCDC66,
SMC2, DYNLT2B, MAD2L1BP, ZNF268, KBTBD6, TTLL4, TSN, HSPA2, ZNF232, CCDC15, SLC36A1, SEH1L, PAQR4, TUBGCP5, SFXN5, GNAI2, CCDC167, WBP11, OBI1, C12orf60, POLA2, HEMK2, TERF1, TPD52L2, RAD23A,
ILF3, CLEC16A, SNRPD1, GPANK1, CSNK2B, TFRC, THOC2, CMPK2, DDX56, ZNRF2, TMA16, PRORP, PPP2R3C, PEX3, ADAT2, ZNF256, RAB5IF, NSUN5, MED9, HPF1, EVI5, SH3GL1, NANP, UFD1, CDC45,
BCL7B, TMED5, CCDC18, CACYBP, NPAT, COPS6, ATM, SKP2, LMBRD2, XRCC4, TMEM167A, FHOD1, CDS2, SPDL1, SRGAP2, RUMY1, ATAD3A, SRGAP2C, RUMY2, XPC, UBE2D3, LSM3, CISD2, SACK1D, STX18,
COPS8, SEC24A, RB1, MC1R, SAR1B, SNRPA, GLRA1, ACTMAP, C16orf95, RSPH3, PUS1, SLF2, DNMT3B, C9orf40, ATP5F1E, PHF3, MYO5C, TMEM268, FOXRED2, CSE1L, DDX19B, AARS1, SINHCAF, S100A13, RABGGTA,
PSMG2, H3C3, CHTOP, CEP76, THOC3, TEX10, MEX3D, KMT2C, SLC37A4, GGCT, STK35, SRBD1, PDP2, GTPBP2, H2AC17, WDR90, TMX3, GPSM3, CCDC102B, RNF121, LOC100133315, UBA2, MAPK14, IMPDH2, PLAA
